# hsa-miR-208a-3p

Organism: Homo sapiens
Source: ENCORI (starBase), predicted sites supported by Argonaute CLIP-seq

Targets (904):
ABI1, ABL2, AC092143.1, AC118553.2, ACBD3, ACLY, ACVR2B, ADAM10, ADAM11, ADAM9, AEBP2, AFF4, AFTPH, AHR, AK3, AKT3, AKTIP, AL445524.2, ALDH18A1, ALDH9A1, AMBRA1, AMFR, AMN1, AMOT, AMOTL2,
ANAPC5, ANKIB1, ANKRD13C, ANKRD40, ANO5, ANP32E, ANXA4, AP1AR, AP1G1, AP1S2, AP3S1, AP5M1, APC, APOL6, APOLD1, APOOL, AQP3, ARGLU1, ARHGDIB, ARL2BP, ARLN, ARPP19, ARPP21, ARRDC3, ASAP1,
ASPH, ATAD1, ATF7IP, ATG5, ATP11A, ATP11B, ATP13A3, ATP2B1, ATP2B4, ATP6AP2, ATP6V1C1, ATP9A, AVL9, AXIN2, B4GALT1, B4GALT5, B4GALT6, BAALC, BACE2, BARD1, BCL2L11, BCL2L13, BCLAF1, BEGAIN, BNIP2,
BOD1, BRPF3, BRWD1, C15orf40, C17orf75, C2CD2, C6orf120, CALM1, CAMTA2, CARD10, CAVIN1, CBFB, CBX1, CBX2, CBX3, CCDC47, CCDC71L, CCDC88A, CCND1, CCND2, CCNT2, CD164, CD2AP, CD44, CD46,
CD53, CD69, CD93, CDC6, CDCA4, CDH13, CDH2, CDK1, CDK6, CDKN1A, CDYL2, CELF1, CELF2, CENPF, CEP350, CHD9, CHKA, CHRAC1, CHSY3, CHTF8, CIPC, CLCN3, CLCN5, CLIP4, CLK4,
CMC2, CMTM6, CMTM7, CNKSR2, CNOT1, CNOT9, COL12A1, COL5A2, COL6A1, COPB1, COQ9, CPD, CPEB3, CPED1, CREBZF, CRIM1, CRK, CSNK1G1, CSNK1G3, CTBP1, CTCF, CTDSPL2, CUX1, CXCL10, CYCS,
DAAM1, DCAF12, DCAF4L2, DCAF8, DCP2, DDX1, DDX3X, DDX3Y, DDX5, DENND4C, DEPDC1B, DEPP1, DERPC, DIDO1, DIP2A, DIXDC1, DKC1, DLD, DLG1, DNAJA2, DNAJB9, DNAJC21, DNM1L, DOCK9, DPP4,
DSG2, DSTYK, DTD2, DUSP3, DYNLT1, DYRK1A, DZIP1, E2F5, EARS2, ECI1, ECT2, EDEM1, EDEM3, EEA1, EEF1A1, EEIG1, EFHD2, EFNB1, EFR3A, EGLN1, EIF1AD, EIF1AY, EIF3A, EIF3J, EIF4A2,
EIF4G2, EIF5, ELL, ELL2, ELOVL1, ELOVL6, EMC4, EMP1, ENAH, ENPP4, ENPP5, ENTPD6, EPB41L4B, EPHA4, EPHA7, EPM2AIP1, EPN2, EPS15, ERCC6, ERGIC2, ERLEC1, ERLIN1, ERLIN2, ERO1A, ERRFI1,
ETF1, ETS1, EXOC5, F11R, F3, FAABTP, FAM107B, FAM168B, FAM20B, FAM53C, FAXC, FBXL20, FBXO25, FBXO28, FBXO30, FBXO34, FDX1, FGD4, FGF13, FGF2, FHIP2A, FLNB, FLRT2, FNBP1L, FNBP4,
FNDC3A, FNIP1, FNIP2, FOXA2, FOXC1, FOXG1, FOXJ3, FOXN2, FOXQ1, FOXRED2, FRAS1, FRMD6, FUBP3, FYTTD1, FZD3, FZD5, FZD6, FZD8, G3BP1, GABARAPL1, GABRB2, GAN, GAS1, GATA3, GATA4,
GATAD2A, GATD1, GCC2, GCNT2, GDAP1, GET1, GGA1, GJC1, GK5, GLS, GLT1D1, GMFB, GMPS, GNG12, GNPDA1, GOLPH3L, GOLT1B, GPAT3, GPNMB, GRHL1, GRINA, GRIPAP1, GRK3, GRSF1, GSK3A,
GSTA4, GTF2A1, GTPBP4, GUCY1B1, H2AC7, H2AZ1, H2BC4, H3-3B, H3C2, HACD2, HAPSTR1, HAUS5, HCFC2, HDAC4, HERPUD2, HIC2, HIF3A, HIGD1A, HIPK1, HIPK3, HIVEP2, HMBOX1, HMOX1, HNRNPA2B1, HNRNPC,
HNRNPD, HNRNPH3, HNRNPK, HNRNPR, HNRNPU, HNRNPUL2, HOOK1, HOXA10, HOXD1, HOXD10, HP1BP3, HSDL1, HSPA13, HSPA4L, HSPB8, IDI1, IFNAR1, IGF2BP1, IGFBP5, IKZF2, IL1RAP, IL6ST, INIP, INO80D, INSIG1,
IQGAP1, IRF2BPL, IRS2, ITGA6, ITGB1, ITGB8, ITPKB, ITPRIPL2, JAG1, JAM3, JTB, KBTBD2, KCNK1, KCNN3, KCTD12, KCTD20, KDELR2, KDELR3, KDM3B, KDM7A, KIAA0232, KIAA1671, KIDINS220, KIF1A, KIF23,
KIF5B, KIFBP, KLF12, KLHDC10, KLHL15, KLHL21, KLHL28, KMT2C, KPNA2, KPNA5, KPNA6, LAMA4, LAMP2, LARP4, LBR, LDLR, LGMN, LIMA1, LIN28B, LIN54, LIN7C, LIPA, LIPG, LMBRD2, LNPK,
LPGAT1, LRCH2, LRIG2, LRP6, LRRC1, LRRC8A, LRRC8C, LRRC8D, LTN1, LYSMD2, LYSMD3, MACROH2A1, MAK16, MAL2, MAOB, MAP1B, MAP2, MAP3K1, MAP3K11, MAP3K21, MAP3K3, MAP4K3, MAP4K4, MAP4K5, MAPK10,
MAPK6, MAPK8IP3, MAPRE1, MARCHF6, MARCHF7, MARCKS, MARCKSL1, MARS2, MAST4, MAZ, MCFD2, MCL1, MED1, MED13, MED24, METTL21A, MFAP3, MGME1, MICU1, MID1IP1, MIEF1, MINDY2, MMD, MOB1B, MPV17,
MPZL1, MPZL2, MRPL42, MSANTD4, MSL1, MTCL2, MTDH, MTERF1, MTF2, MTPN, MTURN, MTUS1, MTX2, MYB, MYEF2, MYL12B, MYO10, MYO1B, MYO1C, N4BP1, NAA30, NAV2, NBN, NCBP2, NEMP1,
NF1, NFAT5, NFATC2IP, NFKBIA, NFYA, NIN, NKAPD1, NKRF, NLK, NOM1, NONO, NOP9, NOTCH2, NPC2, NPM1, NPY1R, NR4A1, NRARP, NRIP1, NSD2, NTN4, NUAK1, NUDT19, NUDT21, NUDT3,
NUFIP2, NUS1, OMG, ONECUT2, OPA3, ORC6, OSBPL1A, OSBPL3, OSBPL8, OTUD1, OTUD4, OTUD6B, P4HA1, PABPC4, PABPC4L, PALLD, PAM, PANK2, PANK3, PAQR3, PAXBP1, PBRM1, PCBD2, PDCD4, PDCD6IP,
PDE10A, PDE5A, PDP1, PEG10, PFN2, PGAP6, PHC3, PHF20L1, PHLDA2, PHLPP2, PIGM, PIK3C2A, PIP5K1C, PLEKHA1, PLS3, PMAIP1, PNISR, PODXL, POLR2D, POLR2M, POLR3D, PPAT, PPFIA2, PPFIBP1, PPIA,
PPIL4, PPP1R12B, PPP1R13B, PPP1R26, PPP2CA, PPP2R5C, PPP3CA, PPP4R3B, PPP6C, PPT1, PRDX1, PREPL, PRKAA1, PRKAB2, PRKAR1A, PROSER2, PRP4K, PRPS2, PRR14L, PRRC2C, PRRT3, PRSS23, PRUNE2, PSIP1, PSMA4,
PSMD10, PSME3, PTAR1, PTBP2, PTCH1, PTGS2, PTPN4, PTPRG, PURA, PURB, PUS7, PXDN, QKI, RAB14, RAB21, RAB22A, RAB23, RAB25, RAB2B, RAB31, RAB5C, RAB8B, RAD21, RALA, RAP1B,
RAP2A, RASGRP3, RBAK, RBM22, RBM26, RBM39, RBM8A, RBMS1, RBPJ, RC3H2, RCAN2, RCAN3, RCN2, RCOR1, RDH11, RDH14, RECQL, REST, RFX7, RGL1, RGS7BP, RHOBTB3, RICTOR, RMDN3, RMP64,
RNF146, RNF19A, RNF213, RNF220, RNF44, ROBO1, RPE, RPL15, RPL22, RPL27A, RPS10-NUDT3, RPS6KA3, RREB1, RRM2B, RRP1B, RSBN1, RTN3, RUSF1, SALL1, SC5D, SCARB2, SCD, SCG5, SCRN1, SDC2,
SDCBP, SDE2, SEC11A, SEC14L1, SEC24A, SEC62, SECISBP2, SECISBP2L, SEH1L, SEL1L, SELENOI, SEMA3A, SENP1, SERP1, SERTAD4, SETD7, SF3A3, SFT2D3, SH3BP5, SH3GLB1, SH3RF1, SHCBP1, SHISA5, SHROOM3, SIKE1,
SINHCAF, SKI, SKIL, SLAIN2, SLBP, SLC25A23, SLC25A44, SLC30A1, SLC30A4, SLC30A6, SLC30A7, SLC30A9, SLC31A1, SLC31A2, SLC35B4, SLC35F2, SLC38A9, SLC39A10, SLC41A1, SLC44A1, SLC45A3, SLC46A1, SLC5A3, SLC71A1, SLC7A1,
SLC7A11, SLC7A2, SLC7A5, SLCO2B1, SMAD2, SMARCC2, SMARCD2, SMC1A, SMG1, SMIM13, SNAPC3, SNRK, SNX27, SNX3, SNX30, SNX9, SOCS5, SOCS6, SOX4, SOX5, SP3, SPARC, SPCS3, SPIN1, SPRING1,
SPTLC2, SREK1IP1, SRPK2, SRPRB, SRRM1, SRSF5, SRSF7, SRSF9, SS18L1, SSH2, SSR1, SSRP1, ST8SIA3, STAM2, STARD4, STAT2, STAU2, STC1, STIM1, STK39, STMP1, STOM, STX3, STXBP1, STYX,
SV2A, SWAP70, SYBU, SYT1, SYVN1, TAF8, TANC1, TASOR, TAX1BP1, TBC1D14, TBL1X, TBL1XR1, TCF4, TES, TET3, TGFBR1, TGOLN2, THBS2, THOC2, THRB, THSD4, TIGAR, TLCD4, TM9SF3, TMBIM1,
TMBIM6, TMED4, TMED5, TMED9, TMEM126B, TMEM132B, TMEM181, TMEM33, TMEM43, TMEM47, TMEM64, TMEM65, TMEM68, TMEM9, TMEM9B, TMPO, TMPPE, TMT1A, TMX3, TNFRSF18, TNKS2, TNPO1, TNRC6B, TOB1, TOP1,
TP53INP2, TPP1, TRABD, TRAM1, TRAPPC4, TRDN, TRIM33, TRPC1, TRUB1, TSPAN12, TSPAN13, TSPAN14, TSPAN15, TSPAN3, TSPYL1, TSR1, TTC14, TTC17, TTC3, TUBA1C, TUBB3, TULP4, TVP23B, TVP23C, TXNIP,
TXNL4A, UAP1, UBE2D1, UBE2E1, UBE2J1, UBE2N, UBE2V2, UBN1, UBN2, UBQLN4, UBXN7, UFM1, UGCG, UHMK1, UPF1, UQCC6, UQCRC2, USP47, USP9X, UTRN, VAPA, VEZF1, VEZT, VHL, VMA21,
VPS13D, WBP4, WDFY3, WDR26, WSB1, WSB2, WWC2, XBP1, XPR1, XRCC2, XRCC5, XYLT1, YAP1, YES1, YTHDF1, YWHAZ, ZBTB10, ZBTB18, ZBTB26, ZBTB41, ZBTB5, ZBTB7A, ZC3H12C, ZC3HAV1L, ZCCHC14,
ZDHHC21, ZEB1, ZFAND5, ZFR, ZFYVE16, ZMPSTE24, ZNF148, ZNF181, ZNF217, ZNF24, ZNF264, ZNF266, ZNF428, ZNF440, ZNF460, ZNF507, ZNF516, ZNF518B, ZNF532, ZNF664, ZNF697, ZNF711, ZNF721, ZNF800, ZNHIT1,
ZNRF3, ZRANB2, ZSWIM6, ZYG11B
